# ZNF570 (zinc finger protein 570)

Organism: Homo sapiens
Source: DoRothEA, low-confidence levels D and E
Confidence scale: A (highest, curated) to E (lowest, predicted from motifs or co-expression)

Confidence E, positive mode of regulation (134):
- MKRN2 (makorin ring finger protein 2)
- ZNF222 (zinc finger protein 222)
- ZNF112 (zinc finger protein 112)
- PHAX (phosphorylated adaptor for RNA export)
- ZNF845 (zinc finger protein 845)
- TRIM23 (tripartite motif containing 23)
- KLHL28 (kelch like family member 28)
- C5orf24 (chromosome 5 open reading frame 24)
- ZNF614 (zinc finger protein 614)
- ALKBH8 (alkB homolog 8, tRNA methyltransferase)
- LANCL1 (LanC like glutathione S-transferase 1)
- KBTBD6 (kelch repeat and BTB domain containing 6)
- SOCS6 (suppressor of cytokine signaling 6)
- SMAD2 (SMAD family member 2)
- TOR1AIP1 (torsin 1A interacting protein 1)
- TTC33 (tetratricopeptide repeat domain 33)
- RAB33B (RAB33B, member RAS oncogene family)
- ZNF470 (zinc finger protein 470)
- CEP76 (centrosomal protein 76)
- SOCS5 (suppressor of cytokine signaling 5)
- USP8 (ubiquitin specific peptidase 8)
- ISCA1 (iron-sulfur cluster assembly 1)
- ZNF322 (zinc finger protein 322)
- SAMTOR (S-adenosylmethionine sensor upstream of mTORC1)
- C11orf58 (chromosome 11 open reading frame 58)
- TYW3 (tRNA-yW synthesizing protein 3 homolog)
- ZNF585B (zinc finger protein 585B)
- ZNF146 (zinc finger protein 146)
- ZNF197 (zinc finger protein 197)
- ZNF230 (zinc finger protein 230)
- ADO (2-aminoethanethiol dioxygenase)
- FAM217B (family with sequence similarity 217 member B)
- ZFP1 (ZFP1 zinc finger protein)
- ZMYND11 (zinc finger MYND-type containing 11)
- CCSER2 (coiled-coil serine rich protein 2)
- ZNF501 (zinc finger protein 501)
- CREB1 (cAMP responsive element binding protein 1)
- LYSMD3 (LysM domain containing 3)
- ZNF329 (zinc finger protein 329)
- CBLL1 (Cbl proto-oncogene like 1)
- WDR47 (WD repeat domain 47)
- COPS2 (COP9 signalosome subunit 2)
- ICE1 (interactor of little elongation complex ELL subunit 1)
- ZNF568 (zinc finger protein 568)
- RSBN1 (round spermatid basic protein 1)
- THAP1 (THAP domain containing 1)
- ASB7 (ankyrin repeat and SOCS box containing 7)
- ZNF426 (zinc finger protein 426)
- CGRRF1 (cell growth regulator with ring finger domain 1)
- MSL2 (MSL complex subunit 2)
- ZZZ3 (zinc finger ZZ-type containing 3)
- ZNF613 (zinc finger protein 613)
- ZNF615 (zinc finger protein 615)
- ZNF134 (zinc finger protein 134)
- GGPS1 (geranylgeranyl diphosphate synthase 1)
- ZNF260 (zinc finger protein 260)
- RNF2 (ring finger protein 2)
- RBM18 (RNA binding motif protein 18)
- ZNF14 (zinc finger protein 14)
- KLHL7 (kelch like family member 7)
- GOLM2 (golgi membrane protein 2)
- TMEM184C (transmembrane protein 184C)
- DSTYK (dual serine/threonine and tyrosine protein kinase)
- CDKN2AIP (CDKN2A interacting protein)
- UTP14C (UTP14C small subunit processome component)
- TOPORS (TOP1 binding arginine/serine rich protein, E3 ubiquitin ligase)
- ZNF461 (zinc finger protein 461)
- DHX40 (DEAH-box helicase 40)
- ZNF2 (zinc finger protein 2)
- MORF4L1 (mortality factor 4 like 1)
- ZNF766 (zinc finger protein 766)
- ZBTB41 (zinc finger and BTB domain containing 41)
- ZNF264 (zinc finger protein 264)
- ESCO1 (establishment of sister chromatid cohesion N-acetyltransferase 1)
- ZNF28 (zinc finger protein 28)
- ZFP30 (ZFP30 zinc finger protein)
- ZNF582 (zinc finger protein 582)
- VCPIP1 (valosin containing protein interacting protein 1)
- ZNF225 (zinc finger protein 225)
- ZNF510 (zinc finger protein 510)
- GNPDA2 (glucosamine-6-phosphate deaminase 2)
- ZNF569 (zinc finger protein 569)
- KIAA1143 (KIAA1143)
- MTNAP1 (mitochondrial nucleoid associated protein 1)
- DHFR2 (dihydrofolate reductase 2)
- ZNF181 (zinc finger protein 181)
- DCAF10 (DDB1 and CUL4 associated factor 10)
- ARL14EP (ARF like GTPase 14 effector protein)
- TTF1 (transcription termination factor 1)
- ASNSD1 (asparagine synthetase domain containing 1)
- ZNF583 (zinc finger protein 583)
- SLC39A6 (solute carrier family 39 member 6)
- C3orf38 (chromosome 3 open reading frame 38)
- KLHL9 (kelch like family member 9)
- GPATCH11 (G-patch domain containing 11)
- APPBP2 (amyloid beta precursor protein binding protein 2)
- ZYG11B (zyg-11 family member B, cell cycle regulator)
- SMIM15 (small integral membrane protein 15)
- FBXL3 (F-box and leucine rich repeat protein 3)
- ZNF527 (zinc finger protein 527)
- ZNF420 (zinc finger protein 420)
- CEP63 (centrosomal protein 63)
- ZKSCAN5 (zinc finger with KRAB and SCAN domains 5)
- AP5M1 (adaptor related protein complex 5 subunit mu 1)
- ZNF350 (zinc finger protein 350)
- TSLIG2 (tRNA splicing ligase complex subunit 2)
- ZNF555 (zinc finger protein 555)
- ZNF829 (zinc finger protein 829)
- ZNF677 (zinc finger protein 677)
- ACBD5 (acyl-CoA binding domain containing 5)
- FBXO28 (F-box protein 28)
- BMI1 (BMI1 proto-oncogene, polycomb ring finger)
- PAFAH1B2 (platelet activating factor acetylhydrolase 1b catalytic subunit 2)
- ZNF790 (zinc finger protein 790)
- ZNF383 (zinc finger protein 383)
- ZNF566 (zinc finger protein 566)
- C21orf91 (chromosome 21 open reading frame 91)
- NKAPD1 (NKAP domain containing 1)
- PURA (purine rich element binding protein A)
- NAA30 (N-alpha-acetyltransferase 30, NatC catalytic subunit)
- ZNF347 (zinc finger protein 347)
- RSF1 (remodeling and spacing factor 1)
- THAP5 (THAP domain containing 5)
- ZNF567 (zinc finger protein 567)
- RPS6KC1 (ribosomal protein S6 kinase C1)
- UTP23 (UTP23 small subunit processome component)
- FAM13B (family with sequence similarity 13 member B)
- ZFP82 (ZFP82 zinc finger protein)
- ZNF184 (zinc finger protein 184)
- ZNF189 (zinc finger protein 189)
- PSIP1 (PC4 and SRSF1 interacting protein 1)
- RNF14 (ring finger protein 14)
- ARMC1 (armadillo repeat containing 1)
- TMTC3 (transmembrane O-mannosyltransferase targeting cadherins 3)
